Organism: Saccharomyces cerevisiae S288C
Source: Saccharomyces Genome Database phenotype annotations

Genes whose perturbation gives this phenotype (3):
- CCH1 (calcium channel protein CCH1): null, classical genetics PMID:32957533
- MID1 (Mid1p): null, classical genetics PMID:32957533
- SMF1 (divalent metal ion transporter SMF1): null, classical genetics PMID:32957533

Phenotype: resistance to chemicals: increased (oleandrin)
Parent terms: is a resistance to chemicals: increased
